GO term: axonemal basal plate
Species: Canis lupus familiaris
Database: Gene Ontology annotations
Description: Part of the axoneme consisting of a highly electron-dense region at the distal end of the ciliary transition zone within the axonemal lumen at which the axonemal central pair of microtubules is connected to the rest of the axonemal structure.
Identifier: GO:0097541
Synonyms: axoneme basal plate
Parent terms: is a cellular anatomical structure; part of axoneme
Aspect: cellular component
Evidence codes: IEA electronic annotation

Genes annotated directly (1):
- WDPCP (WD repeat containing planar cell polarity effector): located in, IEA
